Organism: Sus scrofa
Source: Gene Ontology annotations
Aspect: biological process
Evidence codes: IEA electronic annotation

Genes annotated directly (1):
- OSR1 (odd-skipped related transcription factor 1): involved in, IEA

GO term: specification of posterior mesonephric tubule identity
The process in which the tubules of the posterior mesonephros acquire their identity.
Identifier: GO:0072169
Parent terms: is a specification of mesonephric tubule identity; part of posterior mesonephric tubule development
